Organism: Mus musculus
Source: Alliance of Genome Resources curated wild-type expression
Aspect: anatomical structure

Genes expressed here (3):
- Edar (ectodysplasin-A receptor): (TS25, RNA in situ) PMID:22898663; (TS26, RNA in situ) PMID:22898663
- Nkx3-1 (NK3 homeobox 1): (TS25, RNA in situ) PMID:9142502; (TS25, RNA in situ) PMID:22898663; 3 more
- Wnt10b (WNT family member 10B): (TS25, RNA in situ) PMID:21936019; (TS25, RNA in situ) PMID:22898663; 2 more

Further genes annotated to more specific terms (3):
Ar, Bmp2, Cdh1

Structure: ventral prostate bud
Identifier: EMAPA:36144
Parent terms: part of ventral epithelial bud of male; part of prostate bud
Child terms with annotated genes: epithelium of ventral prostate bud (5)
